Gene list: PMC9700786-41467 2022 34980 MOESM5 ESM.xlsx-Full Length CHK2 Kinase Screen-Replicate 2 CHEK2
Species: Homo sapiens
Database: Enrichr library Rummagene kinases
Study: PMC9700786
Set type: gene sets mined from supplementary tables of open-access papers
Resource: https://rummagene.com/

Genes (132):
- BTN2A3P (butyrophilin subfamily 2 member A3, pseudogene)
- FAM47DP (family with sequence similarity 47 member D, pseudogene)
- CEP131 (centrosomal protein 131)
- MCC (MCC regulator of Wnt signaling pathway)
- PVR (PVR cell adhesion molecule)
- SLAMF1 (signaling lymphocytic activation molecule family member 1)
- RIPOR2 (RHO family interacting cell polarization regulator 2)
- PLEKHA5 (pleckstrin homology domain containing A5)
- RHBDF1 (rhomboid 5 homolog 1)
- FAM47C (family with sequence similarity 47 member C)
- SMTNL2 (smoothelin like 2)
- MDM4 (MDM4 regulator of p53)
- KNL1 (kinetochore scaffold 1)
- TMEM225 (transmembrane protein 225)
- IRS2 (insulin receptor substrate 2)
- FRMD6 (FERM domain containing 6)
- SPRY2 (sprouty RTK signaling antagonist 2)
- CWC22 (CWC22 spliceosome associated protein)
- ACAP3 (ArfGAP with coiled-coil, ankyrin repeat and PH domains 3)
- ZBTB20 (zinc finger and BTB domain containing 20)
- CNNM4 (cyclin and CBS domain divalent metal cation transport mediator 4)
- LNX1 (ligand of numb-protein X 1)
- DOCK2 (dedicator of cytokinesis 2)
- MARK2 (microtubule affinity regulating kinase 2)
- PIK3R1 (phosphoinositide-3-kinase regulatory subunit 1)
- HIVEP3 (HIVEP zinc finger 3)
- ZNF490 (zinc finger protein 490)
- STYX (serine/threonine/tyrosine interacting protein)
- SCLT1 (sodium channel and clathrin linker 1)
- HEATR5B (HEAT repeat containing 5B)
- NDRG2 (NDRG family member 2)
- FZR1 (fizzy and cell division cycle 20 related 1)
- SRRM2 (serine/arginine repetitive matrix 2)
- ZNF136 (zinc finger protein 136)
- BTN2A2 (butyrophilin subfamily 2 member A2)
- THSD1 (thrombospondin type 1 domain containing 1)
- ZNF768 (zinc finger protein 768)
- FGFR2 (fibroblast growth factor receptor 2)
- BPTF (bromodomain PHD finger transcription factor)
- FAM47A (family with sequence similarity 47 member A)
- ZNF251 (zinc finger protein 251)
- TCF12 (transcription factor 12)
- ZBTB6 (zinc finger and BTB domain containing 6)
- ZNF732 (zinc finger protein 732)
- DMXL1 (Dmx like 1)
- SLC6A16 (solute carrier family 6 member 16)
- TRAPPC14 (trafficking protein particle complex subunit 14)
- DOCK10 (dedicator of cytokinesis 10)
- TSPYL2 (TSPY like 2)
- VPS51 (VPS51 subunit of GARP complex)
- RBBP6 (RB binding protein 6, ubiquitin ligase)
- FAM47B (family with sequence similarity 47 member B)
- BIN2 (bridging integrator 2)
- UBE2J1 (ubiquitin conjugating enzyme E2 J1)
- ZNF124 (zinc finger protein 124)
- MFF (mitochondrial fission factor)
- SIPA1L1 (signal induced proliferation associated 1 like 1)
- NHSL3 (NHS like 3)
- VPS13C (vacuolar protein sorting 13 homolog C)
- SH2D4A (SH2 domain containing 4A)
- CEP95 (centrosomal protein 95)
- KIF20B (kinesin family member 20B)
- ZNF670 (zinc finger protein 670)
- KIAA1614 (KIAA1614)
- ZNF561 (zinc finger protein 561)
- RIMS2 (regulating synaptic membrane exocytosis 2)
- DCBLD1 (discoidin, CUB and LCCL domain containing 1)
- PI4KA (phosphatidylinositol 4-kinase alpha)
- SORBS1 (sorbin and SH3 domain containing 1)
- ZSCAN21 (zinc finger and SCAN domain containing 21)
- BTN2A1 (butyrophilin subfamily 2 member A1)
- EIF3A (eukaryotic translation initiation factor 3 subunit A)
- NADK (NAD kinase)
- ZNF716 (zinc finger protein 716)
- CERT1 (ceramide transporter 1)
- GAPVD1 (GTPase activating protein and VPS9 domains 1)
- SCEL (sciellin)
- AHCYL2 (adenosylhomocysteinase like 2)
- PFKFB3 (6-phosphofructo-2-kinase/fructose-2,6-biphosphatase 3)
- KIN (Kin17 DNA and RNA binding protein)
- NDRG1 (N-myc downstream regulated 1)
- ZNF728 (zinc finger protein 728)
- CD33 (CD33 molecule)
- EEFSEC (eukaryotic elongation factor, selenocysteine-tRNA specific)
- PITPNM3 (PITPNM family member 3)
- DENND4C (DENN domain containing 4C)
- GABRA4 (gamma-aminobutyric acid type A receptor subunit alpha4)
- ZNF266 (zinc finger protein 266)
- ZNF90 (zinc finger protein 90)
- ABCC1 (ATP binding cassette subfamily C member 1 (ABCC1 blood group))
- TAGAP (T cell activation RhoGTPase activating protein)
- ZNF562 (zinc finger protein 562)
- ZNF708 (zinc finger protein 708)
- GIGYF1 (GRB10 interacting GYF protein 1)
- LRP12 (LDL receptor related protein 12)
- PPIG (peptidylprolyl isomerase G)
- PITPNM2 (phosphatidylinositol transfer protein membrane associated 2)
- SIGLEC6 (sialic acid binding Ig like lectin 6)
- PRKD2 (protein kinase D2)
- ZNF595 (zinc finger protein 595)
- CPSF4 (cleavage and polyadenylation specific factor 4)
- PHIP (PHIP subunit of CUL4-Ring ligase complex)
- EMCN (endomucin)
- ZNF718 (zinc finger protein 718)
- CARD11 (caspase recruitment domain family member 11)
- VWA3A (von Willebrand factor A domain containing 3A)
- USP25 (ubiquitin specific peptidase 25)
- ZNF117 (zinc finger protein 117)
- PSMB10 (proteasome 20S subunit beta 10)
- ZIC1 (Zic family zinc finger 1)
- KMT2A (lysine methyltransferase 2A)
- RAPGEF6 (Rap guanine nucleotide exchange factor 6)
- CMTM4 (CKLF like MARVEL transmembrane domain containing 4)
- SRGAP1 (SLIT-ROBO Rho GTPase activating protein 1)
- DVL3 (dishevelled segment polarity protein 3)
- ALS2 (alsin Rho guanine nucleotide exchange factor ALS2)
- MBNL1 (muscleblind like splicing regulator 1)
- ZNF652 (zinc finger protein 652)
- RAF1 (Raf-1 proto-oncogene, serine/threonine kinase)
- BEND3 (BEN domain containing 3)
- NRG3 (neuregulin 3)
- KMO (kynurenine 3-monooxygenase)
- ITGB1BP1 (integrin subunit beta 1 binding protein 1)
- MLX (MAX dimerization protein MLX)
- USP54 (ubiquitin specific peptidase 54)
- SHROOM3 (shroom family member 3)
- NELFE (negative elongation factor complex member E)
- BPGM (bisphosphoglycerate mutase)
- APC2 (APC regulator of Wnt signaling pathway 2)
- SSH1 (slingshot protein phosphatase 1)
- TMEM151B (transmembrane protein 151B)
- ZNF726 (zinc finger protein 726)
